PMC10290283-biol-2022-0622-sm3.pdf-328-ZNF557 ZNF557
Homo sapiens, Enrichr library Rummagene transcription factors

Study: PMC10290283
Set type: gene sets mined from supplementary tables of open-access papers
Resource: https://rummagene.com/

Genes (34):
ARMCX5-GPRASP2 ASPDH CTHRC1 DDHD2 EPG5 EPHA5 ETV4 FAM117B FAM120A FKBP8 GPRASP2 IL13RA2 KCNN2 KIAA0825 MMRN2 MPP2 MROH1 NFIX NUP54 PIK3C3 PLGRKT PLK1 POU5F1 POU5F1B REEP6
RRBP1 SAMD15 SHMT1 STEAP3 TAF1 TAF1L VPREB3 ZBTB49 ZSWIM8
